tonsil
Homo sapiens, Enrichr library Tissue Protein Expression from ProteomicsDB

Set type: proteins with high abundance in a cell line or tissue by mass spectrometry
Resource: https://www.proteomicsdb.org/

Genes (301):
PUM3, PAPSS2, STT3B, KCNJ9, TXNDC11, IL1RAP, CTH, ITGB7, TRIM26, LYSMD2, THEM4, LILRB5, PLA2G4F, SSNA1, AGBL1, AFG2A, OTOF, MYPN, MIMS2, PGGHG, PLCL2, THOC7, PFKFB2, LETMD1, C6orf136,
NUDT6, ARHGAP25, GATC, LIMA1, UGGT2, MAVS, CTIF, ABCC5, NAV2, CASS4, CHMP7, SCARB1, ALG1, STS, RYR1, FBXL18, ASB11, NEBL, FER1L5, ST14, PRDM2, TXLNB, TRIM56, TMEM232, RETREG3,
CR2, TM9SF1, OBSCN, MRPL55, PIGU, AGPAT2, RPL10A, SLC12A9, PI4K2A, TBC1D4, LRRC14B, MAPDA, DEF6, MYO18B, USP20, SNX22, MYO18A, TIMM21, CXADR, HSPA14, CHAC2, RRM2, SREBF2, CAPS, FLT3,
RNF121, MARS2, DHX57, INPP5B, PIK3CB, CLEC16A, WDR45, TCAF2, RHBDD1, VPS13A, FNDC1, NOCT, HLTF, EMILIN2, GPX2, NUDT8, PLD1, VTI1B, CEMIP2, PLXNA1, SPG7, GPT2, IGSF1, AP5Z1, CDH19,
AGPS, CHCHD5, TRPV2, STRA13, MANSC1, EIF2AK4, ATP2C1, LEPR, TUBGCP5, NCKIPSD, USP42, COBLL1, MSR1, TM9SF4, DSG2, UNC5A, MYOM3, NPC1L1, NRAP, UBR3, UQCC6, CAPNS2, APBB1IP, PEX5, MKRN3,
CHRAC1, CLIC6, SEMA4A, LRRC8A, MANBAL, GGA3, MBP, OTULINL, SLC25A19, MTIF3, SCARA5, WDR73, MMRN1, HLCS, TRMT5, DIMT1, NLRC3, SLC27A1, ENOSF1, GRAP2, PDE6A, TRPM7, SLC12A7, MYH1, NPR2,
BORCS8, TFEB, FARP2, OSBPL2, LHX6, THNSL2, TPD52L1, LGALS8, PPP4R2, PARP10, ALG14, MPG, LSM14A, NAA30, CDCP1, KMT5A, NUDT7, CD3E, C14orf119, LAMA3, RLIG1, VIT, SBSN, PFKFB1, PLEKHG1,
FAM47C, QRSL1, BCKDK, ITGAE, MAMSTR, PCDHA12, STK25, STK39, SAMD9L, PLXNC1, PPIP5K1, MYL4, YTHDF3, GARNL3, TOMM20L, SLC25A40, PTCD3, ZFYVE19, LIMCH1, MFSD1, DRC9, CAMLG, SLC7A2, WDR12, EPHA2,
SLC12A2, PHYH, POLG, MRPS6, NDUFAF5, POLD1, NAA16, NPC1, HSBP1, DNTTIP2, RAMAC, ITGB6, MAGED2, NEDD4, MRPS18B, GCHFR, ZNF827, PTPRM, RPS29, ZZEF1, ARHGEF10, SH3PXD2A, PLCB2, YOD1, NAALADL2,
XPO6, BNIP3L, USP24, MIA2, ABLIM1, NDUFC1, GPN3, DARS2, AKAP19, FRYL, MTRF1L, SERPINE2, OXR1, PLCB1, PLD2, APOBR, NOD2, LAMB3, WIPI1, CPN1, PRKCQ, SQSTM1, EMC9, DUSP29, ADGRL2,
LCP2, ZNF462, SGO1, PHKA2, EI24, MTM1, KCNJ1, PSME4, SUMF1, PLA2G4C, FOXN4, NDUFAF6, TMUB1, CDHR3, LAMA1, SYCE2, RFX1, SGTB, GPKOW, PITPNM1, STXBP5, GPCPD1, ITGB1BP2, TMEM120A, LAMB4,
DNAJA4, DENND4C, C19orf53, CYTH1, ABCB7, CHCHD7, BCL2L15, ACAP1, GALNT3, IRAK4, RASAL1, MTCL2, ASPG, SLC25A10, TTC9, ARHGAP30, KIF18A, NBEAL2, USP19, CCDC9, F8, ADAM15, SLC25A13, DNAH9, HBS1L,
DOK2
